inositol bisphosphate phosphatase activity
Rattus norvegicus, Gene Ontology annotations

Catalysis of the reaction: myo-inositol bisphosphate + H2O = myo-inositol phosphate + phosphate.

Identifier: GO:0016312
Parent terms: is a inositol phosphate phosphatase activity
Child terms with annotated genes: inositol-1,4-bisphosphate 1-phosphatase activity (2); inositol-4,5-bisphosphate 5-phosphatase activity (1); inositol-3,4-bisphosphate 4-phosphatase activity (2)
Aspect: molecular function
Evidence codes: IBA biological aspect of ancestor; IEA electronic annotation; ISO sequence orthology; ISS sequence or structural similarity

Genes annotated directly (3):
- Minpp1 (multiple inositol-polyphosphate phosphatase 1): enables, ISS; ISO
- Inpp5k (inositol polyphosphate-5-phosphatase K): enables, IBA; IEA; ISO
- Mtmr7 (myotubularin related protein 7): enables, ISO

Further genes annotated to more specific terms (5):
- Inpp1 (inositol polyphosphate-1-phosphatase)
- Inpp4a (inositol polyphosphate-4-phosphatase type I A)
- Inpp5d (inositol polyphosphate-5-phosphatase D)
- Bpnt1 (3'(2'), 5'-bisphosphate nucleotidase 1)
- Inpp4b (inositol polyphosphate-4-phosphatase type II B)
